microRNA set: GGUUCAC
Species: Mus musculus
Database: miEAA, miRBase Seed family mature

microRNAs (1):
mmu-miR-6378
